Caudal appendage
Homo sapiens, DisGeNET, all sources

UMLS: C3277117
Class: Finding

Score 0.1 to 0.3 (6):
- MASP1 (MBL associated serine protease 1)
- DCHS1 (dachsous cadherin-related 1)
- COLEC10 (collectin subfamily member 10)
- TRPV4 (transient receptor potential cation channel subfamily V member 4)
- COLEC11 (collectin subfamily member 11)
- FAT4 (FAT atypical cadherin 4)
